GO term: xylulose catabolic process
Species: Saccharomyces cerevisiae S288C
Database: Gene Ontology annotations
Description: The chemical reactions and pathways resulting in the breakdown of xylulose, the ketopentose threo-2-pentulose.
Identifier: GO:0005998
Synonyms: xylulose breakdown; xylulose catabolism; xylulose degradation
Parent terms: is a xylulose metabolic process; is a pentose catabolic process
Aspect: biological process
Evidence codes: IDA direct assay; RCA reviewed computational analysis

Genes annotated directly (1):
- XKS1 (xylulokinase): involved in, IDA PMID:10981687; RCA
